complement receptor mediated signaling pathway
Xenopus tropicalis, Gene Ontology annotations

The series of molecular signals generated as a consequence of a component of the complement pathway binding to a complement receptor. Such components include both whole complement proteins and fragments of complement proteins generated through the activity of the complement pathway.

Identifier: GO:0002430
Synonyms: complement receptor mediated signalling pathway
Parent terms: is a immune response-activating cell surface receptor signaling pathway
Aspect: biological process
Evidence codes: IBA biological aspect of ancestor

Genes annotated directly: involved in, IBA (27):
- c3ar1 (complement C3a receptor 1)
- c5ar1 (complement C5a receptor 1)
- cmklr1 (chemerin chemokine-like receptor 1)
- cmklr2 (chemerin chemokine-like receptor 2)
- fpr3 (formyl peptide receptor 3)
- LOC100489149 (chemokine-like receptor 1)
- LOC100490494 (N-formyl peptide receptor 2)
- LOC100491170 (C3a anaphylatoxin chemotactic receptor)
- LOC100491339 (chemokine-like receptor 1)
- LOC100491504 (chemokine-like receptor 1)
- LOC101731906 (C3a anaphylatoxin chemotactic receptor)
- LOC101732071 (N-formyl peptide receptor 2)
- LOC101732960 (chemokine-like receptor 1)
- LOC108648060 (chemokine-like receptor 1)
- LOC108648117 (N-formyl peptide receptor 2)
- LOC116407925 (chemokine-like receptor 1)
- LOC116407926 (N-formyl peptide receptor 3-like)
- LOC116407993 (C3a anaphylatoxin chemotactic receptor-like)
- LOC116408072 (C3a anaphylatoxin chemotactic receptor-like)
- LOC116412268 (C3a anaphylatoxin chemotactic receptor-like)
- LOC116412269 (N-formyl peptide receptor 2-like)
- LOC116412271 (probable G-protein coupled receptor 33)
- LOC116412382 (C3a anaphylatoxin chemotactic receptor-like)
- LOC116412385 (chemokine-like receptor 1)
- LOC116412386 (probable G-protein coupled receptor 33)
- LOC116412387 (probable G-protein coupled receptor 33)
- ltb4r (leukotriene B4 receptor)
